# BL4577 (USP47)

Organism: Homo sapiens
Source: Harmonizome dataset NURSA Protein Complexes
Set type: protein complex
Association: protein-protein complex associations by identification of protein in complex recovered using IP-MS
Measurement: protein complex by immuno-precipitation followed by mass spectrometry

Genes (108):
RPS8, CCT3, RBM25, RPS14, DDX17, UBA52, TUBB2A, HRNR, HNRNPU, HSPA1B, SFPQ, SRSF6, RPL10A, TUBA4A, KCTD20, CFAP20, HSPA1L, RPL14, RPL23A, USP47, SRSF5, EPRS1, TUBA1B, CLASP2, CPSF6,
DDX3X, DDX3Y, ACTG2, SRSF7, NUCLEOLIN, DDX46, TUBB6, HSPA6, TOP2A, LMNA, DNAH5, CCT5, RUVBL2, TUBA3E, HSPA2, H2BC10, LUC7L2, SRP14, TFIP11, NIBAN2, RPLP2, LARS1, RPL27, HNRNPR, GTF2I,
ACTG1, RBM39, TUBA1C, EEF1A1, SRSF8, FLACC1, HSPA8, RPL18, ILF3, SNU13, NOP10, LUC7L3, RPL11, SF3B3, HSP90AA1, TUBB4B, SRSF3, CCT8, DDB1, EXOSC10, RPS19, HSPA5, TUBA1A, BTBD10, DHX15,
SNRPD3, CPD, ANP32D, TUBB, RPS16, CCT6A, RNPS1, EEF1A2, SNRPE, FHL3, INF2, NCBP1, CSTF1, RPS3, RPL7A, RPL24, HSPB1, SRRM2, HSP90AB1, EIF4A3, DCD, PABPC4, RPL8, EEF1G, DDX21,
HNRNPM, NAT10, PCBP1, RPS6, HSP90B1, TOP2B, DARS1, ARGLU1
